Organism: Homo sapiens
Source: Enrichr library HuBMAP ASCTplusB augmented 2022
Set type: marker genes of a cell type
Resource: https://hubmapconsortium.github.io/ccf-asct-reporter/

Genes (103):
- ZNF44 (zinc finger protein 44)
- TPM3P9 (tropomyosin 3 pseudogene 9)
- TMEM116 (transmembrane protein 116)
- TCTN1 (tectonic family member 1)
- GRM5 (glutamate metabotropic receptor 5)
- NEGR1 (neuronal growth regulator 1)
- ZSCAN30 (zinc finger and SCAN domain containing 30)
- SYT16 (synaptotagmin 16)
- TRHDE (thyrotropin releasing hormone degrading enzyme)
- SYT1 (synaptotagmin 1)
- KCNV1 (potassium voltage-gated channel modifier subfamily V member 1)
- ZNF587 (zinc finger protein 587)
- ZNF774 (zinc finger protein 774)
- DDHD1 (DDHD domain containing 1)
- BCLAF3 (BCLAF1 and THRAP3 family member 3)
- ZNF224 (zinc finger protein 224)
- ZNF713 (zinc finger protein 713)
- ZDHHC15 (zDHHC palmitoyltransferase 15)
- ZNF549 (zinc finger protein 549)
- PACRGL (parkin coregulated like)
- ZNF568 (zinc finger protein 568)
- SEPTIN7P2 (septin 7 pseudogene 2)
- ZNF605 (zinc finger protein 605)
- STK33 (serine/threonine kinase 33)
- GPR83 (G protein-coupled receptor 83)
- ZNF470 (zinc finger protein 470)
- LGI1 (leucine rich glioma inactivated 1)
- GRIN2A (glutamate ionotropic receptor NMDA type subunit 2A)
- THUMPD1 (THUMP domain 1 NAT10 acetyltransferase adaptor)
- VWC2 (von Willebrand factor C domain containing 2)
- BLOC1S6 (biogenesis of lysosomal organelles complex 1 subunit 6)
- ZFP14 (ZFP14 zinc finger protein)
- ATP6AP1L (ATPase H+ transporting accessory protein 1 like (pseudogene))
- KSR2 (kinase suppressor of ras 2)
- L2HGDH (L-2-hydroxyglutarate dehydrogenase)
- ORC4 (origin recognition complex subunit 4)
- SHPRH (SNF2 histone linker PHD RING helicase)
- ZNF675 (zinc finger protein 675)
- CCDC125 (coiled-coil domain containing 125)
- ZNF431 (zinc finger protein 431)
- ZNF585A (zinc finger protein 585A)
- DNTTIP2 (deoxynucleotidyltransferase terminal interacting protein 2)
- DRC8 (dynein regulatory complex subunit 8)
- KPNA5 (karyopherin subunit alpha 5)
- ZNF487 (zinc finger protein 487)
- MTRFR (mitochondrial translation release factor in rescue)
- CCDC30 (coiled-coil domain containing 30)
- FAM227A (family with sequence similarity 227 member A)
- ZNF383 (zinc finger protein 383)
- UNC13C (unc-13 homolog C)
- FRRS1L (ferric chelate reductase 1 like)
- RP11-111M22.2
- OPHN1 (oligophrenin 1)
- ZNF445 (zinc finger protein 445)
- NDST4 (N-deacetylase and N-sulfotransferase 4)
- RP11-33B1.1
- ZNF19 (zinc finger protein 19)
- AK9 (adenylate kinase 9)
- ODF2L (outer dense fiber of sperm tails 2 like)
- ASTN2 (astrotactin 2)
- NRXN3 (neurexin 3)
- MYORG (myogenesis regulating glycosidase)
- CCDC90B (coiled-coil domain containing 90B)
- KIF27 (kinesin family member 27)
- FAM221A (family with sequence similarity 221 member A)
- TBC1D32 (TBC1 domain family member 32)
- ZNF562 (zinc finger protein 562)
- TCEANC (transcription elongation factor A N-terminal and central domain containing)
- PGBD2 (piggyBac transposable element derived 2)
- POLR1HASP (POLR1H antisense, pseudogene)
- WHAMMP2 (WHAMM pseudogene 2)
- SV2B (synaptic vesicle glycoprotein 2B)
- ZNF793 (zinc finger protein 793)
- RASGRF1 (Ras protein specific guanine nucleotide releasing factor 1)
- CA5B (carbonic anhydrase 5B)
- ACSL6 (acyl-CoA synthetase long chain family member 6)
- SRD5A1 (steroid 5 alpha-reductase 1)
- REV3L (REV3 like, DNA directed polymerase zeta catalytic subunit)
- CNNM1 (cyclin and CBS domain divalent metal cation transport mediator 1)
- ZNF773 (zinc finger protein 773)
- GLRA3 (glycine receptor alpha 3)
- FTO (FTO alpha-ketoglutarate dependent dioxygenase)
- INTU (inturned planar cell polarity protein)
- DLG2 (discs large MAGUK scaffold protein 2)
- RIMS1 (regulating synaptic membrane exocytosis 1)
- HCN1 (hyperpolarization activated cyclic nucleotide gated potassium channel 1)
- N4BP2L2 (NEDD4 binding protein 2 like 2)
- HMGCLL1 (3-hydroxy-3-methylglutaryl-CoA lyase like 1)
- ATP9B (ATPase phospholipid transporting 9B)
- ZNF571 (zinc finger protein 571)
- LCLAT1 (lysocardiolipin acyltransferase 1)
- GABRA4 (gamma-aminobutyric acid type A receptor subunit alpha4)
- VSNL1 (visinin like 1)
- ZNF280D (zinc finger protein 280D)
- ZNF814 (zinc finger protein 814)
- ZNF37BP (zinc finger protein 37B, pseudogene)
- OPCML (opioid binding protein/cell adhesion molecule like)
- ZNF519 (zinc finger protein 519)
- ASB3 (ankyrin repeat and SOCS box containing 3)
- EPB41L4A (erythrocyte membrane protein band 4.1 like 4A)
- SLC7A14 (solute carrier family 7 member 14)
- NDST3 (N-deacetylase and N-sulfotransferase 3)
- ATP8A2 (ATPase phospholipid transporting 8A2)

Gene list: Inh L5-6 SST PAWR - Brain
